Postsynaptic cytoskeleton
Homo sapiens, Enrichr library Jensen COMPARTMENTS

Set type: proteins located in a subcellular compartment
Resource: http://compartments.jensenlab.org/

Genes (23):
ACTN2 AGRN ARPC1A COLQ CTTN DAG1 DBN1 DDN DLG4 DMD DPAGT1 GPHN GRIN2B KCNA5 MAGI2 POU3F4 PRKAR2B RAPSN RELN ROCK1 SYNPO UTRN WWC1
